Organism: Canis lupus familiaris
Source: Gene Ontology annotations
Aspect: biological process
Evidence codes: IEA electronic annotation

Genes annotated directly (3):
- CHRD (chordin): involved in, IEA
- ENG (endoglin): involved in, IEA
- PROX1 (prospero homeobox 1): involved in, IEA

Further genes annotated to more specific terms (2):
NOTCH1, TBX20

GO term: venous blood vessel morphogenesis
The process in which the anatomical structures of venous blood vessels are generated and organized. Veins are blood vessels that transport blood from the body and its organs to the heart.
Identifier: GO:0048845
Synonyms: venous morphogenesis
Parent terms: is a blood vessel morphogenesis; part of venous blood vessel development
Child terms with annotated genes: coronary vein morphogenesis (1); pulmonary vein morphogenesis (1)
